Set: MP:0002887 decreased susceptibility to pharmacologically induced seizures
Species: Mus musculus
Database: Enrichr library MGI Mammalian Phenotype 2017
Set type: genes associated with a phenotype

Genes (25):
Akap5, Cacna1g, Chrna5, Chrnb4, Ckb, Clcn3, Fgf22, Gabrg2, Gria3, Grik2, Grm5, Jun, Mapk10, Mapt, Npy, P2rx6, Panx1, Ppp1r9b, Scn8a, Sez6, Slc4a10, Slc6a11, Slc7a8, Trim3, Trpc5
